Organism: Schizosaccharomyces pombe
Source: Gene Ontology annotations
Aspect: cellular component
Evidence codes: IBA biological aspect of ancestor; IDA direct assay; IEA electronic annotation; IPI physical interaction

Genes annotated directly (2):
- fas1: part of, IDA PMID:9693066; IPI PMID:9693066; IEA; IBA
- fas2: part of, IDA PMID:9693066; IPI PMID:9693066; IEA

GO term: fatty acid synthase complex
A multienzyme complex that catalyses the synthesis of fatty acids from acetyl CoA.
Identifier: GO:0005835
Synonyms: cytosolic FAS complex; cytosolic fatty acid synthase complex; cytosolic type I FAS complex; cytosolic type I fatty acid synthase complex; FAS complex; fatty acid synthetase complex
Parent terms: is a intracellular protein-containing complex; is a catalytic complex
